Relations of Homo sapiens TCF15 in MSigDB transcription factor motif sets, through Pathway Commons

TCF15 has its expression controlled by E2F1; ETS2; FOXC1; FOXF2; FOXO1; FOXO4; IRF1; IRF7; IRF8; LEF1; MAZ; SRY; STAT1; STAT2; STAT4; STAT6; TCF3; VDR.